KIF2B (Homo sapiens): relations recorded in curated interaction databases

KIF2B interacts with ACSBG2 (BioGRID) [PMID 33961781]; ANAPC16 (IntAct/BioGRID) [PMID 28514442, 33961781]; ANKRD52 (IntAct/BioGRID) [PMID 28514442]; ASB6 (IntAct/BioGRID) [PMID 28514442, 33961781]; BACH1 (IntAct/BioGRID) [PMID 28514442, 33961781]; BICD2 (IntAct/BioGRID) [PMID 30021884]; C4orf46 (IntAct/BioGRID) [PMID 28514442]; CCDC22 (IntAct/BioGRID) [PMID 28514442, 33961781]; CCDC93 (IntAct/BioGRID) [PMID 28514442, 33961781]; CDC16 (IntAct/BioGRID) [PMID 28514442, 33961781]; CDC23 (IntAct/BioGRID) [PMID 28514442, 33961781]; CDC26 (IntAct/BioGRID) [PMID 28514442]; CDC27 (IntAct/BioGRID) [PMID 28514442, 33961781]; CEP170 (IntAct/BioGRID) [PMID 28514442, 33961781]; CEP170B (IntAct/BioGRID) [PMID 28514442, 33961781]; CFAP410 (IntAct/BioGRID) [PMID 28514442, 33961781]; COMMD1 (IntAct/BioGRID) [PMID 28514442, 33961781]; COMMD2 (IntAct/BioGRID) [PMID 28514442, 33961781]; COMMD3 (IntAct/BioGRID) [PMID 28514442, 33961781]; COMMD6 (IntAct/BioGRID) [PMID 28514442]; COMMD8 (IntAct/BioGRID) [PMID 28514442, 33961781]; DAPK3 (IntAct/BioGRID) [PMID 28514442, 33961781]; DSN1 (IntAct/BioGRID) [PMID 28514442, 33961781]; FEM1B (IntAct/BioGRID) [PMID 28514442, 33961781]; H1-5 (IntAct/BioGRID) [PMID 30021884].
KIF2B interacts with HERC2 (BioGRID) [PMID 33961781]; HOMER1 (IntAct/BioGRID) [PMID 28514442, 33961781]; KIF18B (IntAct/BioGRID) [PMID 28514442, 33961781]; KIF2C (IntAct/BioGRID) [PMID 28514442, 33961781]; KLC1 (IntAct/BioGRID) [PMID 28514442, 33961781]; KLC4 (IntAct/BioGRID) [PMID 28514442, 33961781]; MIS12 (IntAct/BioGRID) [PMID 28514442, 33961781]; NEK1 (IntAct/BioGRID) [PMID 28514442, 33961781]; POLR2J (IntAct/BioGRID) [PMID 28514442, 33961781]; RUNX1 (BioGRID) [PMID 28533407]; SAV1 (IntAct/BioGRID) [PMID 28514442, 33961781]; SIKE1 (IntAct/BioGRID) [PMID 28514442, 33961781]; SPC24 (IntAct/BioGRID) [PMID 28514442, 33961781]; SPC25 (IntAct/BioGRID) [PMID 28514442, 33961781]; STAU1 (IntAct) [PMID 15303970]; STK3 (IntAct/BioGRID) [PMID 28514442, 33961781]; STK4 (IntAct/BioGRID) [PMID 28514442, 33961781]; TMEM164 (IntAct/BioGRID) [PMID 28514442, 33961781]; TXLNA (IntAct/BioGRID) [PMID 28514442, 33961781]; TXLNG (IntAct/BioGRID) [PMID 28514442, 33961781]; VPS8 (IntAct/BioGRID) [PMID 28514442, 33961781]; WDR62 (IntAct/BioGRID) [PMID 28514442, 33961781]; ZG16B (BioGRID) [PMID 33961781].